GO term: primary palate development
Species: Mus musculus
Database: Gene Ontology annotations
Description: The process whose specific outcome is the progression of a primary palate over time, from its formation to the mature structure.
Identifier: GO:1903929
Synonyms: primary palate process development
Parent terms: is a roof of mouth development
Aspect: biological process
Evidence codes: IGI genetic interaction; IMP mutant phenotype

Genes annotated directly (4):
- Bbs7 (Bardet-Biedl syndrome 7): acts upstream of or within, IGI with Ift88 (results in development of primary palate) PMID:22228099
- Ift88 (intraflagellar transport 88): acts upstream of or within, IGI with Bbs7 (results in development of primary palate) PMID:22228099
- Tgfb3 (transforming growth factor, beta 3): acts upstream of or within, IMP PMID:32913205
- Hand2 (heart and neural crest derivatives expressed 2): acts upstream of or within, IMP PMID:17531968
